Organism: Homo sapiens
Source: DSigDB
Evidence: PubChem bioassay activity

Targets (1):
- ESR1 (estrogen receptor 1): Potency 1.9331 uM; Potency 3.8806 uM; Ratio Potency (uM) 9.10582 uM; Potency 14.1254 uM

Compound: 4,4'-Sulfonyldiphenol
